PMC7343375 F2
Homo sapiens, Enrichr library PFOCR Pathways 2023

Study: PMC7343375
Set type: genes read from a pathway figure of a published paper
Resource: https://pfocr.wikipathways.org/

Genes (13):
ATG13, DEPTOR, GRB10, IRS1, MTOR, PDK1, PGC, PTEN, RHEB, TBC1D7, TFEB, TSC1, TSC2
